MYCN (MYCN proto-oncogene, bHLH transcription factor)
Homo sapiens, ChEA3 tissue library, innate immunity

Content: genes co-expressed with the factor in samples of this tissue

Co-expressed genes (300):
IRX2, DCLK2, CTNND2, TUBB2B, NEO1, ARK2C, STOX2, CACHD1, ZIC1, DPYSL3, MAP6, DCLK1, CHL1, DCX, VANGL2, MN1, NOVA1, MAGI1, SOX9, ARHGAP21, NFIA, RFX4, POU3F2, RCOR2, CD24,
PAX3, SOX11, GPM6B, SCHIP1, POU3F3, SNCAIP, PFN2, KIF21A, RBFOX2, NPAS3, NREP, FNBP1L, PPFIA2, WNT3, POU3F4, PAK3, EFNB3, WNK2, KIAA0408, ST8SIA2, ANK2, MAPK10, SNAP91, DACH1, SEPTIN3,
ZIC3, JAM2, DPP10, LRATD1, AUTS2, RP3-403A15.5, RAB6B, CRMP1, KIF5A, DDAH1, TUB, KLHDC8A, RUNX1T1, ZNF536, SYT13, IRX1, SLAIN1, ADCYAP1R1, KIAA1549L, PPP2R2B, MEX3A, TMEM178B, IL17RD, CTNNA2, FAM171A1,
TMEFF1, GDPD2, CSRNP3, NAP1L3, CASK, RBFOX1, ADCY1, GNG2, CRB2, TCAF1, ABAT, SOBP, LYPD1, ROBO2, EBF2, CACNA2D1, SORBS1, GRIA4, RAB3C, NRXN1, SCN3B, MORN4, GPM6A, NOVA2, NOL4,
ZNF711, SDK1, FEZ1, ELAVL2, PAK5, NRG3, NSG2, ADGRB3, ABI2, AKAP6, SOX1, PRR36, ADCYAP1, CDH2, CADM3, PDE9A, PKIA, NCAN, TTC3, CSPG5, CXADR, PTPRD, KCNQ2, CPLX2, SEMA6A,
KIF3A, NMNAT2, PLPPR4, ROBO1, GFRA1, GRIA2, DNER, FGF11, ADGRL2, TMEM47, GRIA3, MTURN, KIF5C, PTPRN2, RGMB, MAP2, NUDT11, PGAP4, MAGI3, RCN2, PBX1, KIF3C, SBK1, TFAP2B, PNMA2,
CRISPLD1, B3GALNT1, DZIP1, FIBIN, DLG2, MYT1L, SOX4, DLG5, RP11-382A20.3, SERTAD4, GOLGA2P10, USP22, REEP1, FAT3, ELMOD1, CBX1, LMX1B, RGS8, FIGN, TMEM35A, ZIC2, NTRK2, SV2A, SYT1, NBEA,
GRIA1, MYH10, TOX3, PARD3B, LRRC7, SYT11, AGAP1, SIX2, PAM, SRGAP3, TAGLN3, MAP9, ZIC4, PLCH1, EBF3, ADGRL3, KIF26B, UBE2QL1, DAB2IP, APLP1, SLC35F1, NFIB, PDZRN3, SCN3A, SALL2,
NADK2, NLGN4X, NEUROD6, MAPT, HTATSF1, SLC17A6, NCAM2, GNAO1, CLVS2, ATCAY, POU4F1, MCF2L, NUDT10, ZNF532, MEGF10, CNN3, PCDHB2, NLGN3, KIAA1549, FLRT3, MBOAT2, CLIP3, CNTN1, PSD2, ERBB4,
DPYSL5, PNMA8A, CDK5R1, DLG3, PCDHGB6, TRIM2, LMTK3, EN1, KIF1A, KAZN, WNK3, CADPS, CASD1, ELAVL4, HMGN1, ASXL3, CASTOR3P, PHYHIPL, STMN2, FMN2, FHOD3, SMARCA1, BSN, WNT7A, AKT3,
NYAP1, NEUROG2, LRRN1, TMEM132C, CELSR2, JPH4, SOX2, GPR161, NKAIN1, PLPPR1, NUDT3, ZNF853, NHLH2, NDRG4, PLXNA2, BNIP3, PCDH10, PEG3, RCN1, ZNF423, PPP1R9A, NR2F2, LRCH2, STK39, APC2,
MID1, GAB1, ZNF608, TMOD2, TENM3, GLI3, LRP2, PHF21B, CPE, FZD3, ZNF521, TSPAN5, TMEFF2, FSTL5, ST8SIA1, LDB2, SCD5, PTPRF, QKI, UNC5D, LRRC4C, SPTBN1, LRIG1, TJP1, PCDH18
